Organism: Homo sapiens
Source: Harmonizome dataset TargetScan Predicted Nonconserved microRNA Targets
Set type: microRNA
Association: target gene-microRNA associations predicted using nonconserved miRNA seed sequences
Measurement: association by computational motif search

Genes (387):
ZNF540, YES1, THAP5, CCL5, LRCH1, TPM1, ZNF354B, CCDC89, PRDX4, C8orf88, WDR47, LANCL1, REEP5, HDAC8, CTAGE4, CTAGE9, CD96, PHKB, RHOXF2B, RHOXF2, CFH, ST7L, MRS2, BZW1, ZDHHC13,
CCK, VPS54, CLCN6, INTS2, UPP2, COPS8, MYO1B, KRTAP13-1, CLASP2, PHTF2, TBC1D2, KCNJ16, WWC2, DNAJC12, PGK2, RARB, B3GNT5, AGMAT, ZNF506, SRP72, ZNF493, FYRD1, STIL, PPBP, ZNF90,
ZNF253, SEPTIN14, CNTF, PHF20L1, DOCK8-AS1, TARP, HSPA1A, NOX4, FMNL3, PRMT3, TMEM100, NEB, RPS6KA6, PSMF1, MYORG, MARCHF6, IFIT3, ZNF257, TBX18, TET2, TPD52, POFUT2, ZNF662, RIGI, ZNF649,
TRIM5, ZNF331, KRTAP1-5, CCDC117, ZNF841, DCN, TCF20, GINS1, ARPC5, AMPH, FAABTP, ZNF37A, TRIT1, ATP9B, CYP3A43, SH2D1B, SIX4, PLSCR4, SMC5, BSG, SLC11A1, TGIF1, MYO1H, CLDN11, CEMIP,
CCN4, C3orf38, PMAIP1, PRR9, TOR1A, BHLHE41, RGPD1, UMPS, BRK1, TMX1, SIKE1, CTDP1, PBLD, CCDC170, FANCM, CASP7, FBXO4, ATP10B, ZNF275, CASR, FOXR2, MS4A1, FNBP4, HIP1, PHC1,
RHOBTB3, IBA57, C7orf57, ERLEC1, IQGAP1, ZNF676, CPPED1, ITCH, ZNF652, TRMT1L, ZFAND5, DPY19L2, CYP27B1, ANKRD28, BAAT, LRRC18, CNDP2, KLHL4, SLC6A15, IQGAP3, DOCK1, NXPE4, ZNF142, USP32, MAB21L4,
KCNJ14, TIMM17B, RBM11, DIS3L, ARFGAP3, PID1, PTPRA, SYNJ2, WDR89, INPPL1, JRK, PRKN, SPCS1, KRT80, SYNPR, MTA2, RNF26, CREBL2, RALGPS2, DTHD1, STK3, ARSB, ZC3H12B, ARHGEF40, ZNF32,
ARL10, DIRC1, HMBOX1, SPIN4, MSANTD4, MAGEE1, PUM1, RAB29, OR9Q1, PLA2G4D, GCFC2, TIMELESS, KRT6B, PSMB11, JAG1, FBXO3, LHCGR, C9orf72, WDR76, ZNF552, RPL27A, MARK1, OPALIN, PI15, PTPRE,
NPAS3, RACGAP1, PLEKHM3, RAB8B, TMEM18, BCO1, RUNDC3B, ZC3H8, ZNF117, CRACD, BRCA2, SLC1A1, UPK1B, SRSF6, TRIM37, TEAD1, USP6, CPLX4, SLC66A3, ARID3A, GRHL1, PCLO, ATP6V1C2, CRY1, IRAK4,
GATAD1, ZDHHC2, TP53RK, RHOA, CPM, ZNF626, PAQR5, RAC1, TRIM9, GIMAP6, DCAF8L1, PPP4R1, ZNF136, TSPYL1, ARL13B, MMRN2, RIC8B, SLC25A27, TTPA, CDKN2AIP, CCDC42, ERLIN1, FMO2, WDR7, ARL17A,
ANGPTL2, LNPK, TRAK2, CCR9, WAS, FAM185A, TMEM185B, SESN3, UBN1, WDFY4, TXNRD3, LIN7C, ACTC1, TBC1D20, AOC3, CCDC50, SH3BGR, TCF24, RFX7, AEBP2, RPF1, PGK1, CPSF2, PCSK6, TTC39A,
ZNF761, KCTD3, MAGEA8, BCLAF1, COL9A1, CDKN3, GOLM1, RECQL5, ASXL2, GART, ZNF417, DLC1, TECPR2, ZNF860, METTL9, RHEX, LDB3, MORC1, PLEKHA8, CKAP4, IGFBP5, TMEM209, CADPS2, GAGE1, GPX6,
LY75, SPOPL, RNF135, SETD2, ZBTB41, TMT1A, PPP1R18, LARP6, PHYHIPL, PSMC6, FTCD, ZNF880, SNRNP27, RPL34, ZNF705D, PIP5K1B, GMFB, CSE1L, SYT14, PDZD2, RPGRIP1L, MRPS14, LOC100533997, USP48, SPIN1,
SH3YL1, PLP1, CTSB, WNT3, FRY, HMGXB3, MPHOSPH6, PABIR3, CDCA5, SHC3, MAGEA5P, EIF1AY, RABL3, KIR2DL4, KCNC3, GIPC2, ZNF765, RAB31, PRAMEF14, KDM2A, PRAMEF1, PRAMEF2, SLC1A5, CFAP61, TNFAIP8,
ADH5, AP3S2, B3GALT2, FHL1, IQCH, ERICH1, DUS2, TUBD1, SVIL, ARPIN-AP3S2, LOC400736, ELF2, IGFL1, RNF8, LYRM2, ACTBL2, SDCBP, PPIP5K1, SLC19A3, CD53, TRIM36, CEP290, ENTPD1, BCAP29, IBTK,
ZNF385B, ANK2, APOL6, EML4, PCBP4, ZNRF2, ZNF276, PRKCE, ABCG2, PRXL2B, TFDP2, PDLIM1

Set: hsa-miR-146b-5p
Link: http://www.targetscan.org/cgi-bin/targetscan/vert_70/targetscan.cgi?mirg=hsa-miR-146b-5p
